Relations of Homo sapiens DPT in curated interaction databases, through Pathway Commons

DPT interacts with BAG6 (IntAct/BioGRID/HPRD) [PMID 16169070]; DCN (HPRD) [PMID 9895299]; HERC2 (IntAct) [PMID 29426014]; LOX (HPRD) [PMID 8082810]; MYC (BioGRID) [PMID 35013218]; TGFB1 (HPRD) [PMID 9895299].